Organism: Caenorhabditis elegans
Source: Gene Ontology annotations
Aspect: biological process
Evidence codes: IEA electronic annotation

Genes annotated directly: involved in, IEA (4):
cdc-25.1 cdc-25.3 cdc-25.2 cdc-25.4

GO term: positive regulation of cell cycle G2/M phase transition
Any signaling pathway that activates or increases the activity of a cell cycle cyclin-dependent protein kinase to modulate the switch from G2 phase to M phase of the cell cycle.
Identifier: GO:1902751
Synonyms: up regulation of cell cycle G2/M phase transition; up-regulation of cell cycle G2/M phase transition; upregulation of cell cycle G2/M phase transition
Parent terms: is a positive regulation of cell cycle phase transition; is a regulation of cell cycle G2/M phase transition
Regulates: positively regulates cell cycle G2/M phase transition
Child terms with annotated genes: positive regulation of G2/M transition of mitotic cell cycle (4); positive regulation of G2/MI transition of meiotic cell cycle (4)
